Organism: Canis lupus familiaris
Source: miRDB v6.0
Method: targets predicted by MirTarget, scored from 50 to 100; a score above 80 is most likely real

Predicted targets, score 80 to 90 (84):
- STIM1 (stromal interaction molecule 1)
- EFR3B (EFR3 homolog B)
- C4H10orf105 (chromosome 4 C10orf105 homolog)
- ATCAY (ATCAY kinesin light chain interacting caytaxin)
- FRMD3 (FERM domain containing 3)
- BMF (Bcl2 modifying factor)
- DPP9 (dipeptidyl peptidase 9)
- CD5 (CD5 molecule)
- CHP1 (calcineurin like EF-hand protein 1)
- SP1 (Sp1 transcription factor)
- NRF1 (nuclear respiratory factor 1)
- PAX5 (paired box 5)
- LANCL1 (LanC like glutathione S-transferase 1)
- RFX2 (regulatory factor X2)
- ZBTB41 (zinc finger and BTB domain containing 41)
- HNRNPDL (heterogeneous nuclear ribonucleoprotein D like)
- ZNF592 (zinc finger protein 592)
- SC5D (sterol-C5-desaturase)
- CHRD (chordin)
- ICMT (isoprenylcysteine carboxyl methyltransferase)
- PPCS (phosphopantothenoylcysteine synthetase)
- POLDIP3 (DNA polymerase delta interacting protein 3)
- MAP3K1 (mitogen-activated protein kinase kinase kinase 1)
- MAP3K13 (mitogen-activated protein kinase kinase kinase 13)
- KIRREL2 (kirre like nephrin family adhesion molecule 2)
- IRAG1 (inositol 1,4,5-triphosphate receptor associated 1)
- MRPL47 (mitochondrial ribosomal protein L47)
- XKR7 (XK related 7)
- SRGAP2 (SLIT-ROBO Rho GTPase activating protein 2)
- ADGRG6 (adhesion G protein-coupled receptor G6)
- CD3G (CD3 gamma subunit of T-cell receptor complex)
- DIXDC1 (DIX domain containing 1)
- PRKG1 (protein kinase cGMP-dependent 1)
- ARFGEF3 (ARFGEF family member 3)
- VWDE (von Willebrand factor D and EGF domains)
- CBX5 (chromobox 5)
- MAPRE1 (microtubule associated protein RP/EB family member 1)
- GALNT10 (polypeptide N-acetylgalactosaminyltransferase 10)
- LSM10 (LSM10, U7 small nuclear RNA associated)
- FMN1 (formin 1)
- MAN1A2 (mannosidase alpha class 1A member 2)
- NEURL2 (neuralized E3 ubiquitin protein ligase 2)
- NKIRAS2 (NFKB inhibitor interacting Ras like 2)
- ANKLE2 (ankyrin repeat and LEM domain containing 2)
- ALPL (alkaline phosphatase, biomineralization associated)
- IGSF23 (immunoglobulin superfamily member 23)
- DAB2IP (DAB2 interacting protein)
- HPSE2 (heparanase 2 (inactive))
- CACNG1 (calcium voltage-gated channel auxiliary subunit gamma 1)
- RGL2 (ral guanine nucleotide dissociation stimulator like 2)
- SREBF2 (sterol regulatory element binding transcription factor 2)
- ARHGEF10L (Rho guanine nucleotide exchange factor 10 like)
- LOC486445 (RIMS-binding protein 3A-like)
- VDAC2 (voltage dependent anion channel 2)
- GRAMD1A (GRAM domain containing 1A)
- FOSL2 (FOS like 2, AP-1 transcription factor subunit)
- FAM81B (family with sequence similarity 81 member B)
- CLIP3 (CAP-Gly domain containing linker protein 3)
- AP1G1 (adaptor related protein complex 1 subunit gamma 1)
- CTSO (cathepsin O)
- PRKCG (protein kinase C gamma)
- RAD54L (RAD54 like)
- BTRC (beta-transducin repeat containing E3 ubiquitin protein ligase)
- NAV1 (neuron navigator 1)
- ZNF516 (zinc finger protein 516)
- OTULIN (OTU deubiquitinase with linear linkage specificity)
- HOXD11 (homeobox D11)
- LASP1 (LIM and SH3 protein 1)
- ASTN1 (astrotactin 1)
- FAM89B (family with sequence similarity 89 member B)
- MRAP2 (melanocortin 2 receptor accessory protein 2)
- HDLBP (high density lipoprotein binding protein)
- CYP3A12 (cytochrome P-450 3A12)
- DCSTAMP (dendrocyte expressed seven transmembrane protein)
- MTUS1 (microtubule associated scaffold protein 1)
- CLPB (ClpB family mitochondrial disaggregase)
- EPHB2 (EPH receptor B2)
- RBM41 (RNA binding motif protein 41)
- SKA3 (spindle and kinetochore associated complex subunit 3)
- CSDE1 (cold shock domain containing E1)
- ITGA10 (integrin subunit alpha 10)
- LHX6 (LIM homeobox 6)
- THRSP (thyroid hormone responsive)
- UNC5B (unc-5 netrin receptor B)

Predicted targets, score 90 to 100 (24):
CYRIA, PLAG1, SH3RF2, SPIB, LZTS1, NIPA2, GPR176, SLTM, AGR2, SUN2, RNFT2, IKZF4, LRRC7, VSTM1, GPD1, MBD6, NAA11, YARS2, AP1S2, DLA-DQA1, BSDC1, MTF1, ZDHHC22, PPIP5K1

Transcript models since retired from RefSeq, score 80 or more (171):
XM_003435424 XM_003640033 XM_005615301 XM_005615303 XM_005615305 XM_005615452 XM_005615462 XM_005617236 XM_005617401 XM_005617402 XM_005617939 XM_005617941 XM_005617944 XM_005617945 XM_005617946 XM_005618368 XM_005618379 XM_005619507 XM_005619778 XM_005621157 XM_005621223 XM_005621233 XM_005621399 XM_005621401 XM_005621402
XM_005621403 XM_005621404 XM_005622295 XM_005622489 XM_005624271 XM_005625409 XM_005625412 XM_005625413 XM_005625415 XM_005625421 XM_005625422 XM_005625481 XM_005625485 XM_005626990 XM_005628587 XM_005630501 XM_005630596 XM_005631027 XM_005632516 XM_005632994 XM_005633338 XM_005633576 XM_005633580 XM_005635343 XM_005636030
XM_005636031 XM_005636032 XM_005636033 XM_005636034 XM_005636293 XM_005636294 XM_005636295 XM_005636297 XM_005636771 XM_005637882 XM_005638228 XM_005638234 XM_005638235 XM_005638341 XM_005638342 XM_005638344 XM_005638345 XM_005638346 XM_005638347 XM_005638348 XM_005638349 XM_005638350 XM_005639120 XM_005639783 XM_005639796
XM_005639797 XM_005640991 XM_014106497 XM_014106825 XM_014106873 XM_014107589 XM_014107742 XM_014107986 XM_014108071 XM_014108288 XM_014108421 XM_014109084 XM_014109277 XM_014109403 XM_014109413 XM_014109492 XM_014109493 XM_014109632 XM_014109633 XM_014109635 XM_014109636 XM_014109638 XM_014110375 XM_014110376 XM_014110464
XM_014110465 XM_014110466 XM_014110467 XM_014110677 XM_014111153 XM_014111289 XM_014111293 XM_014111326 XM_014111327 XM_014112890 XM_014113358 XM_014114327 XM_014114328 XM_014114329 XM_014114356 XM_014114357 XM_014114358 XM_014114535 XM_014114536 XM_014114901 XM_014114902 XM_014114904 XM_014114905 XM_014114906 XM_014115028
XM_014115109 XM_014115262 XM_014115412 XM_014116430 XM_014117001 XM_014117141 XM_014117142 XM_014117143 XM_014117145 XM_014117274 XM_014117321 XM_014117332 XM_014117391 XM_014119028 XM_014119029 XM_014119031 XM_014119032 XM_014119033 XM_014119034 XM_014119038 XM_014119192 XM_014120134 XM_014120234 XM_014120421 XM_014120579
XM_014120858 XM_014120859 XM_014121236 XM_014122210 XM_014122566 XM_014122567 XM_535450 XM_535497 XM_536868 XM_537065 XM_541879 XM_543348 XM_547086 XM_547339 XM_547575 XM_549173 XM_843488 XM_850074 XM_854614 XM_857127 XM_859168

microRNA: cfa-miR-8847
